ribosome binding
Arabidopsis thaliana, Gene Ontology annotations

Binding to a ribosome.

Identifier: GO:0043022
Parent terms: is a ribonucleoprotein complex binding
Child terms with annotated genes: ribosomal large subunit binding (11); ribosomal small subunit binding (6); mitochondrial ribosome binding (4)
Aspect: molecular function
Evidence codes: IBA biological aspect of ancestor; IDA direct assay; IEA electronic annotation; IMP mutant phenotype

Genes annotated directly (9):
- AT1G08410 (P-loop containing nucleoside triphosphate hydrolases superfamily protein): enables, IDA PMID:25319368
- AT1G22730 (MA3 domain-containing protein): enables, IDA PMID:29084871; IEA
- AT1G67650 (SRP72 RNA-binding domain-containing protein): contributes to, IBA
- AT1G67680 (SRP72 RNA-binding domain-containing protein): contributes to, IBA
- AT3G46610 (Pentatricopeptide repeat (PPR-like) superfamily protein): enables, IMP PMID:29891689; IBA
- AT3G48390 (MA3 domain-containing protein): enables, IDA PMID:29084871; IEA
- AT5G63190 (MA3 domain-containing protein): enables, IDA PMID:29084871; IEA
- ECIP1 (MA3 domain-containing protein): enables, IDA PMID:29084871; IEA
- PNM1 (Pentatricopeptide repeat (PPR) superfamily protein): enables, IDA PMID:21297037

Genes annotated directly: enables, IEA (13):
AT1G30580, AT1G56050, AT1G73180, AT5G39900, AT5G46420, EIF3K, eIF6A, eIF6B, ELF5A-1, ELF5A-3, FBR12, LETM1, LETM2

Genes annotated directly: enables, IEA; IBA (6):
- AT5G06110 (DnaJ and myb-like DNA-binding domain-containing protein)
- maMYB (Duplicated homeodomain-like superfamily protein)
- RACK1B_AT (receptor for activated C kinase 1B)
- RACK1C_AT (receptor for activated C kinase 1C)
- ATARCA (Transducin/WD40 repeat-like superfamily protein)
- AT3G11450 (DnaJ and Myb-like DNA-binding domain-containing protein)

Genes annotated directly: enables, IBA (12):
AT3G22980, LOS1, AT1G78720, AT2G40290, AT2G47090, AT3G49725, AT5G55220, AT3G12915, AT5G08650, EIF2 ALPHA, AT2G34250, AT3G62240

Further genes annotated to more specific terms (13):
AT1G60770 AT5G58410 AT4G34730 AT1G67620 emb1441 ABCE1 ABCE2 AT1G30960 NMD3 AT3G12930 RRF AT5G66470 TOC159
